Organism: Homo sapiens
Source: miEAA, miRBase Seed family mature

microRNAs (1):
- hsa-miR-888-3p

microRNA set: ACUGACA
